Organism: Rattus norvegicus
Source: miRDB v6.0
Method: targets predicted by MirTarget, scored from 50 to 100; a score above 80 is most likely real

Predicted targets, score 80 to 90 (11):
Ankrd10 Cgm4 Dnajc14 Eif3j Guf1 Mei4 Nlrp1a Ppm1e Rergl Sort1 Vegfa

Predicted targets, score 90 to 100 (2):
Setdb1 Slc25a5

Transcript models since retired from RefSeq, score 80 or more (1):
NM_001106626

microRNA: rno-miR-543-5p
